microtubule nucleation by interphase microtubule organizing center
Xenopus tropicalis, Gene Ontology annotations

The 'de novo' formation of a microtubule by the interphase microtubule organizing center during interphase, the stage of cell cycle between successive rounds of chromosome segregation.

Identifier: GO:0051415
Synonyms: IMTOC-mediated microtubule nucleation during interphase; interphase microtubule nucleation by interphase microtubule organising centre; interphase microtubule nucleation by interphase microtubule organizing center; interphase microtubule organizing center-mediated microtubule nucleation during interphase; microtubule nucleation during interphase by IMTOC; microtubule nucleation during interphase by interphase microtubule organizing center
Parent terms: is a microtubule nucleation by microtubule organizing center
Aspect: biological process
Evidence codes: IBA biological aspect of ancestor

Genes annotated directly (1):
- mzt1 (mitotic spindle organizing protein 1): involved in, IBA
